# interleukin-13 production (GO:0032616)

Organism: Mus musculus
Source: miEAA, GO Annotations indirect mature

microRNAs (1):
- mmu-miR-1894-5p
